# hamartin

Organism: Homo sapiens
Source: Harmonizome dataset GeneRIF Biological Term Annotations
Set type: biological term
Association: gene-biological term associations from literature-supported statements describing functions of genes
Measurement: association by literature curation

Genes (8):
EZR, TSC2, EIF4EBP1, CDK1, MCF2, TSC1, MTOR, RPS6
